cholesterol 24-hydroxylase activity (GO:0033781)
Mus musculus, miEAA, GO Annotations indirect mature

microRNAs (1):
mmu-miR-301b-3p
